Docetaxel Action Pathway
Rattus norvegicus, PathWhiz, Enrichment Map gene sets

Identifier: PW000240
Note: members projected from human orthologs

Genes (4):
- Slco1b2 (solute carrier organic anion transporter family member 1B2)
- Abcb1a (ATP binding cassette subfamily B member 1A)
- Abcc1 (ATP binding cassette subfamily C member 1)
- Abcg2 (ATP binding cassette subfamily G member 2)
